negative regulation of cellular response to testosterone stimulus (GO:2000655)
Rattus norvegicus, miEAA, GO Annotations indirect mature

microRNAs (6):
rno-miR-9a-5p, rno-miR-200a-3p, rno-miR-140-5p, rno-miR-93-5p, rno-miR-34a-5p, rno-miR-138-5p
